Set: UACC893
Species: Homo sapiens
Database: Harmonizome dataset Heiser et al., PNAS, 2011 Cell Line Gene Expression Profiles
Set type: cell line
Association: gene-cell line associations by differential expression of gene across cell lines
Measurement: gene expression by microarray

High expression (1314):
TSEN54, WBP2, AQP5, CEACAM21, PNLDC1, B3GNT7, RECQL5, CASKIN2, LACRT, WIPF2, TIGD2, ARMC3, GSTA1, CDK3, DAD1, CASC3, PSMB5, BEST1, PSME1, GPR83, SAP30BP, TMEM94, RPA1, MRPL46, OR4A47,
ACOX1, WAC, SMYD4, SCPEP1, CREBZF, HSPA1L, MMP15, PSMD3, GALK2, TRIM47, PLEKHB2, ABHD4, FMO5, THTPA, MED24, BAZ1A, LLGL2, CDH24, RAB2B, CDC6, PRORP, PPM1B, DPH1, EVPL, TINF2,
GMPR2, KCNG3, THRA, LRRC4, NR1D1, ZNF710, FAM107B, GSTA2, GRM3, EIF2AK3, PRKD1, MSMB, OR5M8, TMEM135, PTGS1, ISL2, IL13RA1, GPRC5B, PREPL, PSAP, PSCA, ORMDL3, NGRN, RASL11A, OR8H2,
ZSCAN2, SLC67A2, SMG6, RTN4RL1, HACD2, TGIF2LX, FZD4, AIFM1, PGBD2, GPR156, FAM89B, MRPL18, TMTC2, MESD, ST6GAL1, RTN4, AGXT, TRIM65, PRCP, FSTL4, TMEM92, SLC25A45, GRIN2B, CRIPT, WNT3A,
MYO15B, ZNF248, VGF, ARHGAP12, PIGF, LRRC20, GFOD2, VWA3B, SRP54, PAX9, ITGAL, MED1, OR6C6, ACYP2, FOLH1, ZNF503, NARS2, FUT2, MANBA, PPP1R1B, DCD, GSTA5, FGG, FGB, FAM131B,
GPR141, UGT2B28, PLEKHB1, KALRN, ARMCX5, S100A12, MMD, GNA14, MED17, TLNRD1, CPS1, XKRX, KIF5B, INHA, SOD3, MAGEA4, SLC10A7, DCLK1, FBXO34, SOX11, ARHGDIB, NDUFAF1, ZNF19, CIB1, PCF11,
ATP6V1G3, PPP1R1A, SALL2, PFKFB3, HOMER3, SLC22A1, ARID1A, SCFD1, VWA2, NGDN, SPATA4, LIPT1, GLRA3, GALK1, NUBPL, CDH5, OR13D1, HERPUD1, MEX3B, DDX23, NUDT2, RPP38, RNF121, PHYH, AKAP6,
PIP5K1B, COLEC11, LUC7L, ARHGAP1, ENTPD3, MUCL1, PGC, GDPD5, KRTAP19-6, LYPD4, CNGA2, TMEM50B, MYOZ2, TMEM37, HECTD1, CALHM4, ERN1, HSD17B11, OTUD6A, TRAFD1, SEMA5A, ZCCHC7, GNPTG, PSMA7, HOXC9,
EVX1, PCMTD1, SMPDL3B, MYF6, MYCNOS, KCTD21, PBXIP1, GCM1, ZBTB5, SLC35F5, DLX4, OXA1L, MRPS24, LDLRAD1, RASSF3, NOVA1, FAM76B, ST3GAL1, NFKBIA, CCL22, GAB1, OR5B12, CYP4X1, SERPINI1, RET,
UNC13D, OSBP, HEATR5A, OR51A2, ERGIC2, MRPS14, ZIC4, PDE5A, SPRY1, LOXL4, EGLN3, NDUFC1, POU2F3, CST7, CCDC47, S100PBP, SCOC, FABP1, PGK1, ABCB11, CLEC7A, TGIF2LY, CPE, MRPS9, LRATD1,
STRN3, EFNA4, YME1L1, OR2B2, FGD5, MAGED1, UGT2B11, SLC12A1, TSPAN8, NCBP2L, GSTA4, CWC15, ZNF32, OR4E2, ADORA1, HOXA13, CLEC3A, CTSH, MRPS23, ATP6V0D2, GPR26, OSBPL2, BCL2L10, ASB3, UTRN,
KCNE3, PARS2, RAB30, CALB2, RNF133, SSX1, PTGIS, CCNT2, CLUL1, SLC13A3, PIGC, RDH10, SUPT4H1, BSCL2, GTF2H5, TXLNB, CRISP3, PDIA6, FUCA1, PACS1, KRT85, OPRL1, MRPS35, SLC1A1, APP,
LIPC, PDE8A, KCNH7, TP53I11, RAB33B, TMPRSS2, HOXA11, APOF, MITF, OR13A1, WNT6, RBP1, TAF4, GANAB, UBAP1, GLYATL2, CTNND1, CBR4, OR2AT4, RFTN1, PPME1, LRRTM3, GALE, GADL1, SOX21,
GDPD1, OR8K3, INPPL1, ATP2A2, SS18L1, RGL1, MED12, OR52E5, KDELR2, SLC17A5, CUEDC1, POLG2, PCBD1, MED23, TMEM126B, ZNF235, ECH1, DMRTC2, CLEC1A, TPRX1, PTCRA, GLYATL1, NIT1, ZNF668, CRYM,
TMEM51, RNF11, FBXL7, SEMA4B, CACNA1I, ARHGAP5, PPT1, OR51A4, HTATSF1, TRGV3, DNASE2B, FAM110B, ACE, HTR1F, NAALAD2, CAPN5, RGS21, SPINK1, NMB, FBH1, OR10Q1, GFM2, BMP3, LONRF3, KCNK2,
SLC45A4, TRPA1, CCDC90B, NEDD8, OXCT1, EAPP, NETO1, ACADM, MDK, IQCK, CALML5, MGAT4A, TBPL2, UXS1, TMEM174, MLXIP, DISP2, CDR1, ACVR1, MRPS28, PRAMEF15, NT5C2, BCL6, FOXO4, ACIN1,
STARD3, LTF, AKR1A1, GJE1, GALNT7, TEX9, CLPB, TMC5, CLDN2, SEC24D, ZBTB6, SLC35C1, IDH1, SNN, AQP11, GGCX, TSPAN1, BPHL, PRPF40B, PDIK1L, HBG1, GPD2, MPHOSPH6, OR56A3, SFT2D1,
H1-9P, WNT9A, ALG6, DIO3, PNMT, DEDD2, MRPS11, EPB41L3, BRMS1L, G6PD, FZD5, IQGAP2, ART1, GNA12, ZP2, HTR3E, MTMR4, RBM4B, GRAMD2A, TBC1D21, MESP1, GRIK1, OR10G8, CXCR4, GPR45,
APOOL, GRHPR, KDR, TEAD2, CCDC87, TSC22D3, BDH1, STXBP4, WFDC3, MGAT5, LRPPRC, GRB7, ALG8, LINGO1, CERK, HEMK2, PCP4, COPB2, CTF1, CAMK2D, ZBTB33, PLA2G4C, PSME4, ZNF774, MGAM,
DMPK, TCAP, CDH3, MALL, MAP4K2, SLC5A11, FIBCD1, PNRC1, ANKRD49, SLC6A16, MON1B, DAP, S100A8, SLC15A2, ENPP3, GATM, NTSR1, ASB7, GPX6, ANKRD42, GNG3, EGF, VASP, GPR37, SYVN1,
LSR, MGST2, SMARCA5, NAT2, USP38, SEMA6D, MNT, PPP1R9B, XKR9, CPNE4, IGSF5, HPGD, UGT2B17, RAPGEFL1, SLC29A3, ACO2, TRIM34, TFDP3, AQP10, ADCY5, GORASP2, PANX1, NOL3, ITIH5, TULP4,
CLDN7, NKD1, OR11L1, OR6C76, YTHDF1, P2RY10, PRAMEF2, RBM23, CP, WWOX, THAP8, FAM133A, KRT83, UBC, KDELR1, USP6NL, PAFAH2, OR10A2, GPRIN3, SLC5A1, ITFG1, STEAP3, SCGB1D4, CREB3L1, COMMD3,
P4HA1, OR1D2, STK38L, SYT12, NUMA1, CAPS2, CCDC81, PAAF1, LGALS3, ONECUT2, ACY3, NKX2-2, NIPSNAP2, AP1G2, DAPK2, MRE11, CADPS2, BTLA, LRRC26, NR4A2, BSG, MAGEA1, SELE, RPGRIP1, SEZ6L2,
TMEM86A, TRIB2, TSPAN13, LGMN, FOXR1, KDELR3, INTS2, CLCN3, MC1R, SNX10, CKAP4, ATP5F1C, APPL2, POF1B, C4A, SLC9A5, IGHE, PTAFR, RCN2, VPS37B, PLS1, IQGAP1, CRISP2, PEX11A, SPCS2,
PIP, OR6K2, UCP2, TLE6, DBH, UGT2B4, KLHL28, DAGLA, RHOBTB1, GALNT13, TMEM14A, SYTL2, ZNF10, PCDH20, ASPH, FHOD1, MIPOL1, SRP14, KAAG1, SMAD1, SPTBN1, SPANXN4, UVRAG, PIGP, EPC1,
TPP1, GARIN6, ABHD10, MGST3, VEZF1, CCNJL, PTTG1IP, ETFRF1, IFNA4, TRAM1, ALK, HADHB, MKS1, VPS33A, DTWD1, ECE1, TESK2, NCSTN, NR2E3, PAK1, MGST1, LARGE2, RCSD1, SLC36A4, LIMD2,
LXN, RSPO2, CLSTN1, MMUT, GK2, GOLT1B, TSKU, GAB2, OR52A1, MAP3K3, NDUFC2, ELMOD2, TFPI2, TTC32, STATH, MID2, TRIM62, KHDRBS3, LACTB2, IGF2R, BMF, NR0B2, LRFN2, SOD1, MAGEC1,
TACR2, ELMO1, CYP7B1, ZFPL1, ARL5B, ADCK5, STX5, CD28, LMO4, H2AJ, GFUS, BAMBI, REC8, SOS1, TRIM9, PRKAA1, SERPINB1, PXDN, PLAAT2, BLVRA, MAP3K5, TLE2, NRXN3, CYP39A1, NCK2,
SSX8P, YIPF6, P2RY4, CBLB, OR4D11, TRIM5, AKAP13, KMO, S100A9, MEGF9, FAM78A, TCF7L1, KLHL2, GNB1, TSPAN6, APOD, CORIN, PLEKHG1, MARCKS, PC, FPR1, CDR2, OR5AR1, FFAR2, TMEM39A,
KLRF1, CLSTN3, SLC35B2, F5, VN1R5, DIABLO, SDS, IL10, RELT, AMTN, UGT2B10, LRP10, ITK, CFL1, CAMK2N1, GPR137, NDUFS2, DNAJC12, NFASC, LDB3, PDIA3, CD24, GNS, DRC10, HSD17B13,
HSD11B2, COLEC12, TM9SF1, RCOR2, ENPP6, INSIG2, IGSF9, OR2F1, AGA, ATP2B1, EPHA1, SUOX, CSAG4, SSX4, COIL, TRIB1, NEU2, BACE2, UBE2W, SACK1E, SSX2, ERP27, CEP70, SSTR4, ATXN1,
TMEM127, RTN3, MBTD1, PKP2, LGALS8, LRPAP1, SETD7, ERBB2, SMPD3, CACNG1, INTS4, HNMT, SLCO4A1, TAS2R16, PON2, ABCA1, USP3, IGSF22, ADGRL4, PECAM1, MED13, FSIP2, DDX53, COX7A2L, TXNDC17,
CCIN, P2RY2, ZNF408, MARK2, SFRP5, CASP6, NCOR2, PDE4B, KCND2, RNF43, KIAA0319L, DLG3, VDR, SLC15A4, YPEL2, THRSP, L1CAM, RNF39, STRA6, ATP1B1, MAN1C1, GPR12, HOXA7, GABRR2, MC5R,
ACBD5, NXT2, DYNLL2, SMARCA1, STX1A, ICOS, ELSPBP1, MAN2A2, ELOVL5, UGT2B7, CASP3, ZNF362, DDX1, LDHAL6B, SOCS6, ANKRD45, DHTKD1, OR2L3, FKBP3, MUC20, JAM2, PJA1, NMUR1, ACP2, UMODL1,
DYNC1LI2, RASD1, CEACAM1, SLC25A4, ELF3, MC4R, ME1, PARD3, BCL2L11, SNX16, PPP4R3B, ABCC4, BPESC1, NCKIPSD, MAGEA5P, HAAO, SOX13, B4GALT3, VPS29, ENTPD1, IGLV10-54, CILK1, PUM1, MGP, ABCC3,
SOCS2, LIN7B, PPM1L, DCTN3, CCR6, LYZL2, STARD5, IL23R, TESK1, PFKFB1, MAP7, GPC4, KCNE5, SERPINA4, HHLA2, CA8, YARS2, CD36, TREM1, SERINC2, ADGRF5, QTMAN, LSG1, CRABP2, MUC5B,
TMEM87A, ASB17, PSMB1, C1GALT1, FGFBP3, PSENEN, OR1M1, SEC61A2, GRB2, MSI2, CITED2, HEXIM2, UTP18, TUBD1, HAGH, ACP3, SLC7A6, TRIM37, VAT1, KRT73, RPA4, ABCD1, GABRQ, ATG4A, ASCC1,
TM7SF3, GDI2, ICAM3, PROZ, GCH1, SLC46A2, LRP2, SARS2, PDK4, ALAS1, MAPKAPK2, GAL3ST2, MOSPD3, PXDNL, EDARADD, STS, FEZ2, TTC29, ZNF148, SGPL1, CHD8, MTM1, GOLM2, USP53, NME6,
FBXO33, MRPL49, RSPRY1, ZNF281, CCDC42, WFDC1, MRPL24, ADRB3, SGMS1, SH2B2, SPIC, SYT17, GUCY1A2, DDX43, FUT3, MARVELD3, ANKRD40, SPINT1, DPP4, CHML, OR6B3, ACSL1, TMED2, VIPR2, SHROOM1,
NRIP1, ZNF671, SINHCAF, REPS1, CACNG4, HBQ1, GCNT3, FKBP14, APOLD1, LIN7A, DPPA2, CANT1, MAP4K3, CSAG1, TRPT1, MMP11, ST3GAL5, ARHGAP25, PRSS22, CD163L1, CYB561, IFNA7, ZNF664, DNAJC4, CD300LG,
TAS2R42, GLRX2, STARD8, ZNF577, YIPF1, TMEM182, RNF34, PRR15, TXNDC12, P2RY6, FXR1, RNGTT, CORO1A, CLCN1, NOX1, OR2L1P, TMEM138, MAP3K11, INHBB, FBXL22, WNT11, SYCP2L, PDSS2, TENT5D, TMEM177,
TSR1, OR10V1, ZMYND12, PDZRN4, FBXL18, KRTDAP, SLC16A2, IDI1, TMPRSS4, PLD1, RAPH1, PEX7, ASF1A, PKNOX2, LRRC59, DHX57, KBTBD4, DLL4, CTH, RAMP3, NQO2, WDR5B, PIK3C2B, GIP, GGT1,
DNAJB13, ZDHHC7, TDRD10, HS3ST5, EAF2, CNBP, APOBEC1, LGI4, CHORDC1, GABARAPL1, DISP1, DYDC1, AGR2, L2HGDH, CLTC, KCNK6, STRN, GLUL, SPAM1, PGK2, RAP1GAP, BLVRB, KRTAP15-1, RASSF5, TSPAN5,
MAGEA3, PRCC, SPG7, SSPN, BDKRB2, AZGP1, ULK1, DHRS3, CHMP6, GOT2, ACTL7A, TMEM186, NTS, ANKS4B, SLC25A43, SH3YL1, PAPSS2, ANAPC13, SAR1A, PCTP, COX18, SPAG6, CLNS1A, FAAH, TMC3,
KCNK1, APAF1, NME4, CDH9, ZBTB41, SUV39H2, DNMT3L, P2RY12, SNAP23, FXYD4, XPNPEP3, ZNF22, DUSP10, ALB, TAL2, TMEM143, ZNF615, HSP90B1, ATP6V0D1, ALPK1, STX3, TBX19, TULP3, CCL14, LRRC8B,
TNFRSF21, LRTM2, HYDIN, HNF1B, HMGB3, SOS2, RAB1B, RAD51C, TMEM9, FLACC1, SHANK2, MUC3A, OR6C2, PATZ1, TCP10L, MOCS3, DNAJC16, TPD52, SRP68, FBXO28, RNF152, ZMYND8, KLHL8, TPK1, CCNYL1,
F11R, LMAN2L, ADH7, LGALS12, MB, DEGS1, ACE2, MED21, STC1, MARCKSL1, S100A16, ITGB5, TSPAN14, NBEA, DMD, TMEM53, GGT2P, OR4K17, ENPP1, RSF1, MAP9, KIF1B, SMPD2, PNLIPRP1, EPAS1,
LSM14B, TMEM45B, LIM2, JARID2, ARL1, FLOT1, DYNC2LI1, CTRC, CYP11B1, HSH2D, ZNF616, ZNF613, LRRC52, WFDC9, FKBP2, COQ9, ZNF691, LY6E, OR5H2, TGM6, GHRL, CDC42EP2, IGHV7-81, XRRA1, PAPSS1,
PNKD, STXBP5, SDF4, GTF2A2, APOBEC3A, RHPN2, IDH2, TSN, ENTPD2, WASHC3, OR13C4, HERC1, PAFAH1B1, FUT5, LYZL4, NFIA, CLLU1-AS1, BRWD3, CERT1, CORO2A, CMBL, SLC25A18, SLC4A11, SERPIND1, ZNF711,
IL6R, ADIPOR1, CNIH2, ODF2L, OR1J1, MAGEC3, PPP2R5B, SNAPC5, ATXN2, PFKL, OR51A7, SMARCD2, MEOX1, BRD3, ZNF80, MCFD2, JPH4, DLX3, SORD, WDR44, MRPS6, STEAP2, MAPK6, AMOT, TRBV5-1,
RSAD1, GPBP1L1, SOX9, DOP1B, BCL2A1, SEC24B, HSPG2, NIT2, STX6, KLHL25, OMA1, FNBP1L, ASPA, SNRPN, TMEM132A, FBXO4, SH3RF1, SIDT1, CREB3, ZBTB17, BICDL1, GCAT, UCP3, KIAA1217, ABI1,
ACAD10, SDC1, DNMT3A, LRATD2, ATRX, EED, OXSM, MGLL, DDX42, BCKDHB, OR52E4, CIDEA, ZSCAN21, SSX5, CAPN1, NDUFB4, CRIP2, OR7C1, RNASEL, B4GALT5, SCYL3, SPANXN3, MRPL27, PDIA5, REG4,
DHRS7, EFHD1, ZNF140, ADRM1, MAGEB4, B3GNT5, TNFSF10, MORC4, ZNF436, ARPC1B, MAL2, PARK7, GPR160, PRSS8

Low expression (1138):
SMARCC1, ZFYVE9, ZNF639, BBX, SUPT6H, TAPT1, PXK, XPO6, NCOR1, GNAT2, LRIG2, BCOR, CUL1, MRPS25, LZTR1, DOCK5, SLC35D1, USP22, OR1D4, PFKM, FAM27E5, ATAD2, TTF2, TAOK1, NEK3,
HACL2, NCOA1, SERPINB12, TTC19, WDR47, RNF170, PHF10, MLLT6, GTF3C1, NR2C2, OGA, TIMM22, ELOA2, ADCY3, BCAS2, PCNX1, RNASE12, BLTP2, AKAP10, UBE2E1, STAT5B, TRAF3, DHX30, UACA, PURA,
PPP3CC, GSTO1, LONRF1, DGKH, IBSP, DET1, MARCHF8, FBXO25, SEPTIN11, WDR3, DGKE, TRAK1, ZNF346, SNX2, AK3, TRIM33, STYX, SLC30A4, MAP4, PRPF38B, VPS53, CHRNA5, HLA-J, NUFIP2, NSD2,
CAPZA1, CRYGB, PCGF1, GAK, PLA2G12B, DCLRE1B, DDX20, UBE2E2, MAPK7, KIAA1586, ELK1, RSBN1, SPECC1, HIP1, TLCD3A, RNF2, CSDE1, PPP3R1, AP4B1, ELAC2, FGD1, ADK, ZC3H14, OGG1, DTD1,
CLTB, SH2D1A, HACL1, HOOK3, PTPN9, PSMA5, RAVER2, NAB1, TNIP1, RPL23A, PLPP1, CHRNA1, SLBP, GNAI3, PRMT3, SGF29, OR8J1, PLXNB2, ITSN2, ARMC6, WDR77, CRYGC, KIF13A, MTA1, AHCYL1,
PPCDC, GNAQ, DCTD, SLC25A20, EGLN1, DNAJC6, ZNF653, RHOC, STK11, ATP11B, FAM53C, GNB5, EIF3K, RBM3, TXNRD2, GDAP2, RBSN, HABP4, B9D1, VANGL1, UBE2B, CHIC2, RBM15, ZZEF1, DHRS7B,
RABGEF1, LENG8, FZD6, TCERG1, ICA1L, HYCC1, ZFAND2B, NIN, VPS54, RBBP7, PFN4, ANKRD28, ATG2B, TTC8, DAZAP1, CYB561D1, TMEM64, RAP1A, OSBPL1A, MOV10, ETAA1, UBE2Z, BACE1, TEX261, PI4KA,
NT5C, DYRK4, NUP88, XPA, MSH3, GRK3, RPL15, RPL10A, AOC2, STAG1, SLC25A46, SNX7, HOMER1, TATDN2, STX8, ANKRD44, USP19, G3BP1, TUT4, AFG2A, USP34, TEX15, HSPA4L, STXBP3, KCTD9,
OR1B1, ATP5MC3, FKBP5, WASF1, CDC23, PIGL, NR1D2, RAF1, DDX49, SNX25, SFMBT1, FER, OSBPL6, TXNRD3, HPCAL4, CLTCL1, IK, JPH1, G0S2, MAEA, GLOD4, APPL1, LCA5, CENATAC, ZDHHC13,
GPSM2, RFXAP, KLHL23, GKAP1, RCN1, LONP2, H4C1, SDF2, LENG1, LY86, PKD2, POLH, RACK1, BAG1, GPHN, NAT10, NAPB, SRFBP1, HDAC3, MAOB, NPFFR2, SARS1, HOMER2, PDYN, CAPN7,
PSMC6, RAB11FIP2, FIP1L1, EIF3CL, TRGV5, TASP1, PRPSAP2, SACS, HLA-F, ARSB, NFX1, SCFD2, MAN1A2, CEPT1, RPSA, TAS2R7, CTBP1, SYCN, TAS2R4, HARS1, HSPB9, OR2C1, SLC10A6, RBM43, RPS14,
PRNP, CCNG1, ACYP1, DGKQ, BCL7B, OR2A1, RPS11, CATSPER3, HIPK1, KATNIP, PAPOLA, LPIN3, STAT5A, MMP24, CSPG5, SLCO3A1, ELF4, CST11, MYBBP1A, ITPA, CPEB2, PAN3, TSPYL6, ST3GAL3, EXOC1,
H1-4, ABI2, CCNY, BLMH, LARP1, LOXL3, TSPAN17, ZCCHC12, HLA-B, SLC25A24, OXGR1, CDCA2, H2BP1, ESF1, CDCA7, LRRFIP2, NPM1, BOK, PIAS2, MAP2K4, CENPB, YTHDC2, VPS13A, H1-2, OR7G1,
DYNLT2, PER1, MAN2C1, PMAIP1, KLRD1, SLC17A3, CLEC10A, ZNF366, COX10, EIF3D, CKMT1B, ATP5PB, TMEM117, SORBS3, PCBP1, MTMR14, SETD2, TMEM129, GABBR1, GSTZ1, MAP7D2, ROBO1, TNFSF18, CDC16, FAM27E3,
ZNF287, EIF4E3, ATP5MC1, ZFYVE26, NHLRC2, VKORC1L1, HBB, SPRR2A, MTX3, CDC14B, ST7L, DKKL1, NMI, RFXANK, DDHD2, APOL4, GATD1, GTF2H1, GOLGA8A, H2AX, SLC35A4, CCDC122, KATNAL2, GLT1D1, ELP3,
BMAL1, RUFY1, ERO1A, RBM22, CDS2, ZNF354B, RPAIN, ZNF142, SLK, UBE2D2, DEAF1, GNG10, CABYR, H3C14, RAP1GDS1, ASH2L, ATP1B4, PPM1F, KPNB1, NCKAP1, SNX5, YWHAE, TFE3, MCM5, CLN6,
MGAT3, ZNF497, SIAE, B3GLCT, CCR3, CYP4V2, AP3M2, IMPDH2, ALDH3A2, LETM1, PGBD1, IL6ST, SNW1, RAB3B, NEIL2, USP4, JAGN1, HCCS, TBC1D1, CDC25B, POLE3, MBIP, GRPEL2, ZHX1, PRAF2,
ACTR10, SLC23A2, XPO1, NSD3, SLC26A4, LNPK, CLCC1, HNRNPA0, FZD7, NSD1, ASPNAT, MGMT, TMEM31, MIF, EPN2, METTL6, VPREB1, RGS1, CRELD1, GIMAP4, RPS9, RPP30, CPT1B, IGF1R, ANP32E,
CDCA4, RRP9, UBOX5, FNTA, STK24, POLDIP3, DRC2, GOLGA8B, MKRN2, BEX3, SCML1, TTL, INSL6, IFT57, TIMM9, UCHL3, YTHDC1, GFOD1, HUS1, PLP2, SMC3, GARNL3, MAP2K3, RCOR1, PPP3CB,
CGREF1, PALS2, ZNF337, MARK3, ARPC4, NHEJ1, TFDP1, CCNB3, ARIH2, TAF7L, TTC31, BIN3, SLC20A2, OSMR, AKAP11, NAB2, PPIF, P2RY11, LRRC18, EEF2, SLU7, TACC3, LTB4R, PECR, TAF4B,
ERMAP, ZP4, PER3, UST, RBM10, SLC17A1, POFUT4, SNX22, CRK, SPA17, NUB1, NUP35, PILRB, RPL28, MBTPS2, H2AC20, EIF4H, UXT, FBXW4, DNPEP, CCDC71, SCO1, PTGR3, HIRA, MAP4K4,
ZNF462, MNDA, RPS23, TTC12, LSM1, SFXN1, MCUB, MCM7, PTPN21, CMA1, E2F8, MDS2, TMED1, DDX24, PRKAR2A, TRAIP, TPD52L3, PTPRE, GET3, EEF1B2, SEPTIN8, MKI67, TSHZ1, RPL32, MAFA,
TBC1D19, PANK3, PGAM2, RHBDL1, ARG1, RPL14, RDH5, BAG4, TUBGCP3, DPYSL2, GRIPAP1, IRS1, RPS13, ARHGAP15, APOM, WFDC5, ZNF57, ZNF789, COTL1, NMT2, FURIN, ETF1, FAS, ZNF76, MTDH,
TDRD7, MKKS, LRRC37A3, OR51G2, TMEM175, PCDHB16, ZNF788P, KRCC1, PPARA, TIGD6, TBC1D25, ZKSCAN4, KLHL11, MED26, BAG2, KIAA1191, CIBAR1, RPL29, TMEM161B, PNPLA3, VDAC3, ACBD7, EBP, ST6GALNAC4, FRAT2,
THOC5, MAD1L1, EML1, SHKBP1, ZNF335, THAP1, CNOT10, PCM1, SLC26A10P, SPOP, CBX5, WASF3, RPS6KA3, SEMA7A, TMOD1, ARL8B, SMARCB1, ABCA10, SFXN4, ECPAS, GGA1, CHD3, ATRIP, CTTNBP2NL, SNRPB,
SACK1D, POLR3F, ZNF554, CDC25C, MED14, FKBP15, BRPF1, EIF5, XYLB, CRYL1, OR10A4, DBNDD2, AMPD2, GRK5, VHLL, PDCD6IP, PCDHB7, TTLL5, ZRANB1, CLEC5A, CGB1, RBM27, SH3KBP1, BAZ1B, RABL2A,
ERLIN2, DUSP7, SYMPK, MRGPRG, ZNRF3, SCML2, SBDS, ACTR2, WDR18, SLC18A2, IL20, TBC1D10B, TRAF6, NANP, SFXN3, ZFY, ZNHIT3, GEMIN4, ZFX, VHL, THBS4, AARS2, ZNF624, XRCC3, TNPO3,
HRAS, ADAMTSL5, TOP3B, CDCA7L, FBXW9, BHMT, WDR13, KRTAP19-7, VAMP2, PAIP2B, NUCKS1, ANKRD20A2P, GABRG1, OFD1, PNO1, PCDHB6, H2BC6, SLC39A2, GPR52, TRMT5, CCL16, MTHFD1, FBXL5, SLC27A6, SETD3,
LSM14A, DELE1, KLF11, TMOD4, LEFTY1, R3HCC1, VCL, POM121, ABCA5, PANK2, DCAKD, OVGP1, LCORL, KCTD15, NPW, RPL41, DNAI4, CRIPAK, DDTL, ATP10D, RRAGD, MBL2, BICD1, TBCEL, RAD52,
DEPDC5, CD209, GABPA, PLEKHG3, CAMLG, LHX9, ARHGEF1, SMN1, TNPO2, GTF2H2, ATG12, ABHD14B, OR2W5, OR1S2, TRMT6, RBBP8, RNF8, IMMT, WDR1, LRFN1, ZDHHC20, EPS15L1, USE1, ZNF596, TRABD,
CNN3, LRRC37A, NFATC2IP, IRF7, NGLY1, PVRIG, PPWD1, SLC7A10, LARS1, NFU1, RAPGEF6, CALD1, KBTBD8, STAG3, SPIB, CST3, LRRTM4, CRMP1, STK32C, CYP51A1, ADHFE1, PEA15, REL, NRIP2, MIER2,
IPPK, SMC5, FBXL17, DHX29, RPL37A, ZBTB44, SLC5A7, DNASE1L1, AKNA, JAG1, CCT4, LRRC37A2, AICDA, ERBIN, TNIP3, PDHA2, ZNF572, HEMK1, HYAL1, CCDC92, UBE2G2, OR51I2, LSM12, ITPRID2, DDIT4L,
SRA1, ZNF333, WNT8B, NUDT6, ATF7IP2, COBLL1, KLC1, RPS6, FMNL3, NNAT, MACROH2A2, POLR1A, GTF2IRD2B, MAPK1, CTNNB1, PLPBP, HIGD2A, UIMC1, ZC3H15, ARAF, CAMTA2, TMOD2, FNDC7, PYGO1, POMZP3,
DUSP3, BMPR2, CTSK, SLC25A42, SLC25A3, ING3, UBE2Q2, YJU2B, NOVA2, TMEM11, METTL27, PCDHB13, HACD1, GMNN, TEX12, ILK, GEMIN5, MAX, YJU2, AATF, ACVR2B, GJB6, RBCK1, SIL1, ILKAP,
STX17, RWDD2B, OSGEPL1, PTPRA, CDK4, NMNAT3, WDR48, VN1R4, CLXN, PODXL, MUSK, PXMP4, IFITM2, TRIM42, E2F7, H2AC8, MYO9A, TIAL1, JUND, GSTM2, NT5M, INTS12, CNTROB, PMP22, TYK2,
ZNF354C, YWHAH, PHB1, REEP3, FANCB, IPO11, PRELID1, PQBP1, NKX6-3, RNF180, PCDH12, RPL26, PMM1, MYO5A, BUD13, RASSF1, TRIP12, PAQR6, LRRC39, FCF1, CEP68, CD72, KIF5C, PPP1R3F, SLC25A38,
GSTM5, IL1RAPL1, PMFBP1, SLC16A10, SETD5, BRAF, NOLC1, CLOCK, MCPH1, TMEM160, NUDCD2, CCDC43, RNF6, SLC9D1, REEP2, MCOLN3, SCD5, SAMD4A, SNRPA, LCAT, KIF11, B4GALT6, CENPK, HMBOX1, MYOG,
ZNF581, CRYBA1, GPR135, PCDHB2, MED7, LETM2, COMMD8, GPAT4, ALDH1A1, ARHGDIA, DCTN5, LHX4, EIF1B, OR2M4, WASHC5, AMIGO1, PSRC1, CAPG, ZDHHC6, PES1, SDC2, PIK3C2A, RPL23, GPX5, WDR45,
PGGHG, LARP6, MAP2K7, OR52W1, EXOC6B, KRTAP3-2, LRRC49, PI4K2B, BMP6, ZNF44, NEK7, NKTR, GAS6, TP73, CCDC15, ADAMTS15, RPL3, TMIGD1, GALP, GOLGA7, STOML1, SPTLC3, ODAD4, SUGT1, LRCH2,
MED12L, RAB5A, SNAPC1, EHBP1, CARD10, SNAP29, SUV39H1, POLR2A, THNSL2, AKAP7, LRAT, MLH3, WDR17, OXNAD1, ZNF662, ASB1, TUBB6, RECK, VTI1A, ATG4D, MYF5, TCF19, KCTD12, FLT3, BNIP1,
RGS9, EEA1, CBL, RNF123, MFAP5, HMGB1, SIDT2, CHN1, PDE4A, CLDN20, SUZ12, PTHLH, SRPX, CLEC16A, KATNAL1, RPS10, SPHK2, OR4D9, TPT1, ANK1, ATE1, ZNF133, NRF1, DEFB126, CEP78,
ANKRD54, CCT2, PORCN, KCNJ14, IGLC1, EIF2A, IGLL1, MICALL1, ZNF655, COPS3, TUB, ZNF474, OR51H1, ABCF1, UBB, OR4K5, DPP7, MED30, ZSWIM5, SETMAR, CYP3A5, GSTM4, TUBGCP6, ALOX5, MAPK8IP3,
TUBA1A, SEPTIN3, ANAPC11, RNF168, HMGA2, MTBP, ASL, DMKN, GALNT17, UBQLN1, CLASP2, EFNB3, SMARCD3, CRLF1, SLFN11, CCDC144BP, IMP3, H1-1, APIP, ZNF232, HNF4A, AVEN, BMAL2, SMC4, MAGI3,
DENND2C, GPM6A, NF2, STAMBPL1, GLS2, OAZ1, PLAC8, TMEM33, B3GALT1, NR6A1, PRDM5, CD302, GSTT2, PCGF6, LDLR, OLFM2, IFT56, OTUD5, PGM5, BLOC1S2, PRMT1, AK7, PDE6A, BRF1, ZSWIM7,
PIM1, CFAP251, PCSK1N, CCDC144A, CDRT4, MPP1, LYAR, SGPP2, RASGRP1, UGCG, BASP1, USP36, PPIL2, NME5, DCP1A, ASRGL1, TBC1D3P2, CIB2, RAET1E, CTRL, TCF4, KLHL29, TMEFF1, RIMS2, SLC25A1,
FSTL1, NIBAN1, BST2, RAB39B, CCNA1, LOX, CD109, IGF2BP2, SEMA3A, ATRNL1, APBA2, KIRREL1, SERPINE2
